# BSX (brain specific homeobox)

Organism: Homo sapiens
Source: ChEA3 tissue library, osteoblast
Content: genes co-expressed with the factor in samples of this tissue

Co-expressed genes (300):
RP11-572P18.2 RP11-655M14.4 PHKG1P1 AC017081.2 KRT18P40 SLC29A4P2 RP11-361A23.3 TRBV6-8 RP11-287F9.1 IGLV2-8 RP11-529J17.3 AC090154.1 NOS2P3 BP-2168N6.1 PARP15 EXD1 AC005033.6 AC004824.1 AC004824.2 WFDC8 BCL2L15 TBC1D3P7 RP11-69A21.2 DNAH17 RP11-62G11.1
CDK5P1 RP11-1348G14.7 KIR2DL4 PIGL MTND4P8 ITGAL DYDC1 TRPM8 CD300LG CRX AL353898.1 KCNC2 CTB-167G5.6 NLRP12 SMIM31 EPHA10 ELOCP33 AC007326.1 NDP FUT6 RP4-631H13.5 GPR142 TMC8 MAP4K1 RP11-47I22.4
PRND AC009060.1 IZUMO2 AL691477.1 FGD2 CTD-2521M24.4 AC073333.1 DNAH9 CYP17A1 LILRA2 SVOP SNTG1 MS4A4E INGX VCX SGSM1 NANOG ZNF556 AC079355.1 RP4-569D19.5 AGXT CLEC4M IL12RB1 GOLGA6L22 MC2R
AC073143.1 AC093698.4 AC105443.2 AC113618.2 AC130464.1 AC134915.1 AF238378.7 AGGF1P7 AL133247.3 ARL2BPP7 BIRC8 BMI1P1 CABP2 CARTPT CCT4P1 CH17-118O6.4 CLEC6A CLRN2 CTB-23I7.2 CYP2AC1P CYP4F10P ELL2P2 EXOGP1 FGF3 GHC-1077H7.2
GU182343.1 IGKV2-18 IGKV2D-29 IGKV3D-11 IGKV3OR2-5 IGLJ5 IGLV3-24 JKAMPP1 KB-1247B1.1 KRTAP21-3 KRTAP9-2 LARP7P4 LCE1A LL0XNC01-177E8.2 LL22NC03-23C6.15 LRIT1 LSM6P2 LYPLA1P1 MAGEB5 MAS1L MED28P8 MTCO2P5 MTND3P9 OBP2B OR10D4P
OR10S1 OR12D1 OR2G1P OR4C9P OR4E2 OR4K16P OR52N5 OR5AR1 OR6C71P OR6K2 OR7E10P OR7E140P OR7G2 OR8C1P OR8I4P OR9G3P PABPC1L2B PEBP1P3 POLR2LP1 PRAMEF32P PRAMEF5 PRM2 PYY3 RAC1P7 RBM43P1
RP1-154J13.3 RP1-203C2.4 RP1-20I3.3 RP1-298M8.1 RP11-1137G4.4 RP11-1315F8.2 RP11-133L14.2 RP11-169E6.3 RP11-19N8.6 RP11-298E10.1 RP11-312J18.7 RP11-313I2.13 RP11-351E7.2 RP11-359P18.7 RP11-38O23.7 RP11-401G5.1 RP11-419C19.3 RP11-419L9.1 RP11-457K10.2 RP11-463J7.1 RP11-478H13.4 RP11-498M14.1 RP11-536C10.20 RP11-548K12.12 RP11-578F21.13
RP11-585F1.8 RP11-5A11.1 RP11-5N11.1 RP11-767C6.1 RP11-787P24.4 RP11-791G16.5 RP11-810K23.6 RP11-812D23.1 RP11-960H2.1 RP13-93L13.1 RP4-800O15.3 RPEP2 RPL21P12 RPL31P13 RPL31P40 RPL31P56 RRM2P4 SLC9B1P3 SOCS2P1 SPATA16 TAS2R7 TCEA1P1 TFF1 TRAJ56 TRAV34
TRAV40 TRBV23OR9-2 TRIM51EP TSEN15P1 UBTFL10 WBP1LP11 ZDHHC20P3 ABC7-481722F1.1 AC004006.2 AC005626.3 AC007568.1 AC010518.3 AC011233.2 AC011515.2 AC012497.2 AC068831.12 AC079776.6 AC092646.1 AC103563.7 AC104843.4 AC114755.2 AC144838.3 ACTR3BP3 ADAM6 AF003529.2
AF146191.8 AFM AL591704.9 AP000350.7 AP000351.4 AP000563.2 AP000641.1 AP000648.6 APOBEC1 ATP5MC1P1 ACNATP BNIP3P31 BTF3P15 C1QBPP1 C1QL1P1 CATSPER4 CEACAM4 CEACAMP3 CH17-223I5.1 CHEK2P3 CMB9-14B22.1 CNOT7P2 CT45A2 CT45A8 CT47A1
CTA-150C2.20 CTB-31C7.3 CTBP2P1 CTC-360J11.6 CTC-447K7.1 CTC-457E21.7 CTC-499B15.1 CTD-2014N11.2 CTD-2017D15.1 CTD-2151A2.3 CTD-2267G17.2 CTD-2343P13.1 CTD-2355J17.2 CTHRC1P1 CUL4AP1 CYCSP44 DEFA4 DEFB121 DUX4L8 EEF1GP6 EIF5P2 ELK2AP ELL2P3 FABP3P2 FAM166AP7
FCF1P6 FGFR3P5 FOXR2 FTH1P14 FXYD6P2 GAPDHP26 GEMIN8P2 GP9 MAS1LP2 GS1-164F24.1 GS1-388B5.6 GS1-466O4.2 GS1-594A7.5 GU182353.1 GZMOP HBBP1 HIGD1AP10 HIGD1AP15 HINT2P1 H2BC1 H2BC2P HMGB1P15 HMGB1P32 HMGB3P19 HMGN2P21
